Organism: Mus musculus
Source: Gene Ontology annotations
Aspect: biological process
Evidence codes: IDA direct assay; IEA electronic annotation; IGI genetic interaction; IMP mutant phenotype; ISO sequence orthology

Genes annotated directly (6):
- Srf (serum response factor): involved in, IDA (has input RNAcentral:URS000069B691_10090; occurs in cardiac ventricle; has input RNAcentral:URS000075EEA8_10090; occurs in cardiac ventricle; has input RNAcentral:URS000075E5B9_10090) PMID:21303526; IDA (has input RNAcentral:URS000075A91E_10090) PMID:21303526
- Ppard (peroxisome proliferator activator receptor delta): involved in, IDA (has input RNAcentral:URS000065726F_10090) PMID:20445066
- Hdac2 (histone deacetylase 2): involved in, IGI with Hdac4 (occurs in macrophage; has input RNAcentral:URS0000723DBB_10090; part of cellular response to reactive oxygen species) PMID:24675724; IMP (occurs in macrophage; has input RNAcentral:URS0000723DBB_10090; part of cellular response to reactive oxygen species) PMID:24675724
- Yy1 (YY1 transcription factor): involved in, IDA (occurs in macrophage; has input RNAcentral:URS0000723DBB_10090) PMID:24675724
- Pparg (peroxisome proliferator activated receptor gamma): acts upstream of or within, ISO | involved in, ISO
- Hdac4 (histone deacetylase 4): involved in, IGI with Hdac2 (occurs in macrophage; has input RNAcentral:URS0000723DBB_10090; part of cellular response to reactive oxygen species) PMID:24675724; IMP (occurs in macrophage; has input RNAcentral:URS0000723DBB_10090; part of cellular response to reactive oxygen species) PMID:24675724

Genes annotated directly: involved in, ISO (10):
- App (amyloid beta precursor protein)
- Gata6 (GATA binding protein 6)
- Ncor1 (nuclear receptor co-repressor 1)
- Ncor2 (nuclear receptor co-repressor 2)
- Nfatc3 (nuclear factor of activated T cells, cytoplasmic, calcineurin dependent 3)
- Olr1 (oxidized low density lipoprotein (lectin-like) receptor 1)
- Pdgfb (platelet derived growth factor subunit B)
- Pou2f1 (POU domain, class 2, transcription factor 1)
- Tgfbr1 (transforming growth factor, beta receptor I)
- Zfp512b (zinc finger protein 512B)

Genes annotated directly: involved in, IEA; ISO (13):
Bmp4 Esr1 Hif1a Nfatc4 Nfib Ppara Rara Rela Rest Smad3 Sox9 Tgfb1 Twist1

GO term: negative regulation of miRNA transcription
Any process that stops, prevents or reduces the frequency, rate or extent of microRNA (miRNA) gene transcription.
Identifier: GO:1902894
Synonyms: down regulation of pri-miRNA transcription from RNA polymerase II promoter; down-regulation of pri-miRNA transcription from RNA polymerase II promoter; downregulation of pri-miRNA transcription from RNA polymerase II promoter; negative regulation of microRNA gene transcription; negative regulation of miRNA gene transcription; negative regulation of pri-miRNA transcription by RNA polymerase II
Parent terms: is a negative regulation of DNA-templated transcription; is a regulation of miRNA transcription; is a negative regulation of miRNA metabolic process
Regulates: negatively regulates miRNA transcription
